Usher syndrome
Homo sapiens, Human Protein Atlas

Genes (14):
CIB2, USH1C, USH2A, CLRN1, ESPN, PCDH15, PDZD7, ADGRV1, MYO7A, CDH23, USH1G, HARS1, WHRN, ARSG
